Organism: Mus musculus
Source: MSigDB 2026.2.Mm, Mammalian Phenotype Ontology

Members (8):
- Arv1 (ARV1 homolog, fatty acid homeostasis modulator)
- Cort (cortistatin)
- Gh (growth hormone)
- Gnas (GNAS complex locus)
- Grn (granulin)
- Htr2c (5-hydroxytryptamine (serotonin) receptor 2C)
- Sst (somatostatin)
- Trhr (thyrotropin releasing hormone receptor)

Gene list: MP_INCREASED_CIRCULATING_GHRELIN_LEVEL
greater than the normal blood concentration of the peptide hormone produced mainly by P/D1 cells lining the fundus of the stomach and epsilon cells of the pancreas that normally stimulates hunger and serves as a potent stimulator of growth hormone from the anterior pituitary gland
Exact source: MP:0011612
